Alveolar epithelial cell Type 2, Lung, Lung Adenocarcinoma
Homo sapiens, CellMarker 2.0

Cell Ontology: CL:0002063
Papers: Single-cell RNA sequencing reveals heterogeneous tumor and immune cell populations in early-stage lung adenocarcinomas harboring EGFR mutations. Oncogene 2020 (PMID 33144684)
Tissue: Lung
Condition: Lung Adenocarcinoma

Marker genes (4):
- SFTPC (surfactant protein C): experiment (PMID 33144684)
- SFTPA1 (surfactant protein A1): experiment (PMID 33144684)
- SFTPB (surfactant protein B): experiment (PMID 33144684)
- SFTPD (surfactant protein D): experiment (PMID 33144684)
